Organism: Canis lupus familiaris
Source: Gene Ontology annotations
Aspect: biological process
Evidence codes: ISS sequence or structural similarity

Genes annotated directly (1):
- PDGFB (platelet derived growth factor subunit B): involved in, ISS

GO term: negative regulation of phosphatidylinositol biosynthetic process
Any process that decreases the frequency, rate or extent of the chemical reactions and pathways resulting in the formation of phosphatidylinositol.
Identifier: GO:0010512
Parent terms: is a regulation of phosphatidylinositol biosynthetic process; is a negative regulation of phospholipid biosynthetic process
Regulates: negatively regulates phosphatidylinositol biosynthetic process
